# stage, pancreatic cancer

Organism: Homo sapiens
Source: Enrichr library DisGeNET
Set type: genes associated with a disease
Resource: https://www.disgenet.org

Genes (12):
- ANXA8 (annexin A8)
- ANXA8L1 (annexin A8 like 1)
- EGFR (epidermal growth factor receptor)
- EPHB2 (EPH receptor B2)
- GPC1 (glypican 1)
- KLF10 (KLF transcription factor 10)
- MAPK1 (mitogen-activated protein kinase 1)
- MIR1290 (microRNA 1290)
- PIK3CA (phosphatidylinositol-4,5-bisphosphate 3-kinase catalytic subunit alpha)
- PIK3CB (phosphatidylinositol-4,5-bisphosphate 3-kinase catalytic subunit beta)
- PIK3CD (phosphatidylinositol-4,5-bisphosphate 3-kinase catalytic subunit delta)
- PIK3CG (phosphatidylinositol-4,5-bisphosphate 3-kinase catalytic subunit gamma)
